GO term: response to dexamethasone
Species: Gallus gallus
Database: Gene Ontology annotations
Description: Any process that results in a change in state or activity of a cell or an organism (in terms of movement, secretion, enzyme production, gene expression, etc.) as a result of a dexamethasone stimulus.
Identifier: GO:0071548
Synonyms: response to dexamethasone stimulus
Parent terms: is a response to glucocorticoid; is a response to ketone
Child terms with annotated genes: cellular response to dexamethasone stimulus (6)
Aspect: biological process
Evidence codes: IDA direct assay

Genes annotated directly (1):
- SLC2A1 (solute carrier family 2 member 1): involved in, IDA (occurs in myoblast) PMID:22859751

Further genes annotated to more specific terms (6):
- A0A8V0ZGA5
- AQP1 (aquaporin 1)
- NR3C1 (nuclear receptor subfamily 3 group C member 1)
- PCK1 (phosphoenolpyruvate carboxykinase 1)
- PCK2 (phosphoenolpyruvate carboxykinase 2, mitochondrial)
- TFAP4 (transcription factor AP-4)
